microRNA set: internal protein amino acid acetylation (GO:0006475)
Species: Homo sapiens
Database: miEAA, GO Annotations indirect mature

microRNAs (140):
hsa-let-7a-2-3p, hsa-let-7a-3p, hsa-let-7b-3p, hsa-let-7b-5p, hsa-let-7c-3p, hsa-let-7f-1-3p, hsa-let-7f-2-3p, hsa-let-7g-3p, hsa-miR-10b-3p, hsa-miR-1185-1-3p, hsa-miR-1185-2-3p, hsa-miR-1238-5p, hsa-miR-1243, hsa-miR-1261, hsa-miR-129-5p, hsa-miR-1296-3p, hsa-miR-1297, hsa-miR-1305, hsa-miR-130b-5p, hsa-miR-1324, hsa-miR-140-5p, hsa-miR-149-5p, hsa-miR-150-5p, hsa-miR-16-5p, hsa-miR-181b-5p,
hsa-miR-181d-5p, hsa-miR-182-5p, hsa-miR-186-5p, hsa-miR-1915-5p, hsa-miR-193b-3p, hsa-miR-194-5p, hsa-miR-200b-3p, hsa-miR-200c-3p, hsa-miR-2276-3p, hsa-miR-23b-3p, hsa-miR-25-3p, hsa-miR-26a-5p, hsa-miR-26b-5p, hsa-miR-27a-3p, hsa-miR-27b-3p, hsa-miR-300, hsa-miR-3064-5p, hsa-miR-30a-3p, hsa-miR-30c-5p, hsa-miR-3126-3p, hsa-miR-3133, hsa-miR-3157-3p, hsa-miR-3173-3p, hsa-miR-32-5p, hsa-miR-328-5p,
hsa-miR-329-3p, hsa-miR-335-3p, hsa-miR-342-5p, hsa-miR-34c-5p, hsa-miR-3613-3p, hsa-miR-362-3p, hsa-miR-3652, hsa-miR-3677-5p, hsa-miR-374a-5p, hsa-miR-381-3p, hsa-miR-3926, hsa-miR-3941, hsa-miR-423-3p, hsa-miR-429, hsa-miR-4312, hsa-miR-4428, hsa-miR-4430, hsa-miR-4433b-3p, hsa-miR-4436a, hsa-miR-4447, hsa-miR-4463, hsa-miR-4465, hsa-miR-4472, hsa-miR-4477b, hsa-miR-4481,
hsa-miR-4494, hsa-miR-4505, hsa-miR-4524b-3p, hsa-miR-4527, hsa-miR-4536-5p, hsa-miR-4635, hsa-miR-4666a-3p, hsa-miR-4700-3p, hsa-miR-4745-5p, hsa-miR-4758-5p, hsa-miR-4772-3p, hsa-miR-4789-5p, hsa-miR-4793-5p, hsa-miR-4794, hsa-miR-4796-3p, hsa-miR-486-5p, hsa-miR-488-3p, hsa-miR-493-5p, hsa-miR-498-5p, hsa-miR-5000-3p, hsa-miR-510-5p, hsa-miR-512-5p, hsa-miR-513a-5p, hsa-miR-518a-5p, hsa-miR-5190,
hsa-miR-520g-3p, hsa-miR-520h, hsa-miR-527, hsa-miR-542-3p, hsa-miR-548c-3p, hsa-miR-548q, hsa-miR-548s, hsa-miR-555, hsa-miR-5589-5p, hsa-miR-574-3p, hsa-miR-574-5p, hsa-miR-5787, hsa-miR-595, hsa-miR-603, hsa-miR-608, hsa-miR-615-3p, hsa-miR-6503-5p, hsa-miR-6504-5p, hsa-miR-664a-5p, hsa-miR-6741-5p, hsa-miR-6755-5p, hsa-miR-6795-5p, hsa-miR-6818-5p, hsa-miR-6835-5p, hsa-miR-6841-5p,
hsa-miR-6842-3p, hsa-miR-6867-5p, hsa-miR-6885-3p, hsa-miR-6885-5p, hsa-miR-6886-3p, hsa-miR-6887-5p, hsa-miR-6891-5p, hsa-miR-7109-5p, hsa-miR-8063, hsa-miR-8485, hsa-miR-874-3p, hsa-miR-9-5p, hsa-miR-92a-3p, hsa-miR-938, hsa-miR-98-3p
